hereditary diffuse gastric cancer
Rattus norvegicus, Rat Genome Database disease ontology annotations

A diffuse gastric cancer that is characterized by characterized by the development of diffuse (signet ring cell) gastric cancer at a young age, associated with germline heterozygous mutations of CDH1, MAP3K6 and CTNNA1 genes.

Identifier: DOID:0080764
Synonyms: CDH1-RELATED DIFFUSE GASTRIC AND LOBULAR BREAST CANCER SYNDROME; DGLBC; DIFFUSE GASTRIC AND LOBULAR BREAST CANCER SYNDROME; familial diffuse gastric cancer; GASTRIC CANCER, FAMILIAL DIFFUSE BREAST CANCER, LOBULAR; HDGC
Parent terms: is a autosomal dominant disease; is a diffuse gastric cancer
Evidence codes: ISO sequence orthology

Genes annotated directly (3):
- Ctnna1 (catenin alpha 1): ISO from ClinVar PMID:25741868
- Cdh1 (cadherin 1): ISO from OMIM; ISO from ClinVar PMID:10072428
- Kras (KRAS proto-oncogene, GTPase): ISO from ClinVar PMID:16474404
